PD194132
Homo sapiens, Probes & Drugs

Targets (7):
- FYN (FYN proto-oncogene, Src family tyrosine kinase): biochemical pActivity 6.18
- BTK (Bruton tyrosine kinase): biochemical pActivity 6.19
- KDR (kinase insert domain receptor): biochemical pActivity 6.26
- FLT1 (fms related receptor tyrosine kinase 1): biochemical pActivity 6.26
- JAK3 (Janus kinase 3): inhibitor; covalent; biochemical pActivity 7.11
- SRC (SRC proto-oncogene, non-receptor tyrosine kinase): biochemical pActivity 6.01
- STK16 (serine/threonine kinase 16): biochemical pActivity 6.0
